Organism: Rattus norvegicus
Source: Rat Genome Database disease ontology annotations
Evidence codes: ISO sequence orthology

Genes annotated directly (1):
- Abcc8 (ATP binding cassette subfamily C member 8): ISO from CTD; ISO from OMIM; ISO from ClinVar PMID:10204114

Disease: transient neonatal diabetes mellitus 2
A transient neonatal diabetes mellitus that has material basis in heterozygous mutation in the ABCC8 gene on chromosome 11p15.
Identifier: DOID:0061174
Synonyms: TNDM2
Parent terms: is a autosomal dominant disease; is a transient neonatal diabetes mellitus
